negative regulation of D-glucose import across plasma membrane
Bos taurus, Gene Ontology annotations

Any process that stops, prevents, or reduces the frequency, rate or extent of the import of the hexose monosaccharide glucose into a cell.

Identifier: GO:0046325
Synonyms: down regulation of glucose import; down-regulation of glucose import; downregulation of glucose import; negative regulation of glucose import; negative regulation of glucose uptake
Parent terms: is a negative regulation of D-glucose transmembrane transport; is a regulation of D-glucose import across plasma membrane
Regulates: negatively regulates D-glucose import across plasma membrane
Aspect: biological process
Evidence codes: IBA biological aspect of ancestor; IEA electronic annotation; ISS sequence or structural similarity

Genes annotated directly (4):
- PID1 (phosphotyrosine interaction domain containing 1): involved in, IBA; IEA
- GRB10 (growth factor receptor bound protein 10): involved in, IEA
- LEP (leptin): involved in, IEA; ISS
- APPL2 (adaptor protein, phosphotyrosine interacting with PH domain and leucine zipper 2): involved in, IEA
